TG(22:4(7Z,10Z,13Z,16Z)/18:0/22:6(4Z,7Z,10Z,13Z,16Z,19Z))
Homo sapiens, Harmonizome dataset HMDB Metabolites of Enzymes

Link: http://www.hmdb.ca/metabolites/HMDB54674
Set type: metabolite
Association: protein-metabolite associations by manual literature curation
Measurement: association by literature curation

Genes (34):
APOA1, APOA4, APOA5, APOB, APOC3, APOE, CD36, CEL, CES1, CETP, CPT1A, CPT1B, CPT2, DGAT1, DGAT2, LIPA, LIPC, LIPE, LIPF, LIPG, LPL, MGLL, MOGAT1, MOGAT2, MOGAT3,
MTTP, P4HB, PLB1, PNLIP, PNLIPRP1, PNLIPRP2, PNPLA3, PNPLA4, SLC27A1
